Gene list: Chondrosarcoma
Species: Homo sapiens
Database: Enrichr library Jensen DISEASES
Set type: genes associated with a disease
Resource: http://diseases.jensenlab.org/

Genes (22):
NR4A3 ACAN CDC50CP FHDC1 DAAM2 HSA-MIR-371B-5P EXT2 DAAM1 CLSTN2 ZMAT2 YEATS2 CREB3L2 FMNL3 GRID2IP CNMD DIAPH2 FHOD1 SRGAP2 FMNL1 EXT1 PTH1R TAF15
